Organism: Homo sapiens
Source: Enrichr library PheWeb 2019
Set type: genes mapped to variants associated with a trait
Resource: http://pheweb.sph.umich.edu/

Genes (17):
- ADCYAP1R1 (ADCYAP receptor type I)
- AGPAT5 (1-acylglycerol-3-phosphate O-acyltransferase 5)
- ATP9A (ATPase phospholipid transporting 9A)
- CSMD1 (CUB and Sushi multiple domains 1)
- EPHB1 (EPH receptor B1)
- EXOC4 (exocyst complex component 4)
- FST (follistatin)
- GALNT13 (polypeptide N-acetylgalactosaminyltransferase 13)
- GNG2 (G protein subunit gamma 2)
- JADE2 (jade family PHD finger 2)
- METTL16 (methyltransferase 16, RNA N6-adenosine)
- MKLN1 (muskelin 1)
- PPP2R2C (protein phosphatase 2 regulatory subunit Bgamma)
- SLC28A1 (solute carrier family 28 member 1)
- TAFA1 (TAFA chemokine like family member 1)
- ZCCHC7 (zinc finger CCHC-type containing 7)
- ZHX2 (zinc fingers and homeoboxes 2)

Gene list: Other disorders of intestine
